iModulon: lsrR iModulon
Species: Salmonella enterica Typhimurium LT2
Database: iModulonDB, dataset core
Regulator: lsrR
Category: Uncharacterized
Overlap with the known regulon: precision 100%, recall 89%
Method: independent component analysis of an RNA expression compendium
Expression variance explained: 0.51%

Member genes:
- ydeV (STM4072): putative sugar kinase [Carbohydrate transport and metabolism]
- ydeW (STM4073): putative transcriptional repressor [Transcription]
- ego (STM4074): putative ABC-type sugar aldose transport system [Carbohydrate transport and metabolism]
- ydeY (STM4075): putative sugar transport protein [Intracellular trafficking, secretion, and vesicular transport]
- ydeZ (STM4076): putative sugar transport protein [Intracellular trafficking, secretion, and vesicular transport]
- yneA (STM4077): putative sugar transport protein [Carbohydrate transport and metabolism]
- yneB (STM4078): putative fructose-1,6-bisphosphate aldolase [Carbohydrate transport and metabolism]
- yneC (STM4079): putative inner membrane protein [Function unknown]
- STM4080: putative ribulose-5-phosphate 3-epimerase [Carbohydrate transport and metabolism]
